# histone H4K12 methyltransferase activity

Organism: Gallus gallus
Source: Gene Ontology annotations
Aspect: molecular function
Evidence codes: IEA electronic annotation

Catalysis of the reaction: S-adenosyl-L-methionine + histone H4 L-lysine (position 12) = S-adenosyl-L-homocysteine + histone H4 N6-methyl-L-lysine (position 12). This reaction is the addition of a methyl group to the lysine residue at position 12 of the histone H4 protein.

Genes annotated directly (1):
- N6AMT1 (N-6 adenine-specific DNA methyltransferase 1 (putative)): enables, IEA

Identifier: GO:0140984
Synonyms: histone H4 lysine 12-specific methyltransferase activity; histone H4K12 methylation; histone lysine N-methyltransferase activity (H4-K12 specific); histone methylase activity (H4-K12 specific); histone methyltransferase activity (H4-K12 specific); histone-H4K12 methyltransferase activity
Parent terms: is a protein-lysine N-methyltransferase activity; is a histone H4 methyltransferase activity
